# hereditary spastic paraplegia 42

Organism: Saccharomyces cerevisiae S288C
Source: Alliance of Genome Resources disease annotations
Evidence codes: IEA electronic annotation

A hereditary spastic paraplegia that has material basis in mutation in the SLC33A1 gene on chromosome 3q25.31.

Associated genes (2):
- YBR220C (uncharacterized protein): implicated via orthology, IEA based on SLC33A1 (Hsa)
- YBR219C (uncharacterized protein): implicated via orthology, IEA based on SLC33A1 (Hsa)

Identifier: DOID:0110794
Synonyms: autosomal dominant spastic paraplegia 42; autosomal dominant spastic paraplegia type 42; SPG42
Parent terms: is a autosomal dominant disease; is a hereditary spastic paraplegia
